GO term: negative regulation of PERK-mediated unfolded protein response
Species: Macaca mulatta
Database: Gene Ontology annotations
Description: Any process that stops, prevents or reduces the frequency, rate or extent of the PERK-mediated unfolded protein response.
Identifier: GO:1903898
Synonyms: down regulation of endoplasmic reticulum unfolded protein response; PERK signaling; down regulation of PERK branch of UPR; down regulation of PERK-mediated unfolded protein response; down regulation of PKR-like ER kinase signal transduction; down regulation of UPR signaling by PERK stress sensor; down-regulation of endoplasmic reticulum unfolded protein response; PERK signaling
Parent terms: is a negative regulation of endoplasmic reticulum unfolded protein response; is a regulation of PERK-mediated unfolded protein response
Regulates: negatively regulates PERK-mediated unfolded protein response
Aspect: biological process
Evidence codes: IBA biological aspect of ancestor; IEA electronic annotation

Genes annotated directly (3):
- NCK1 (NCK adaptor protein 1): involved in, IBA; IEA
- NCK2 (NCK adaptor protein 2): involved in, IBA; IEA
- PTPN1 (protein tyrosine phosphatase non-receptor type 1): involved in, IBA; IEA

Genes annotated directly: involved in, IEA (5):
- AKT1 (AKT serine/threonine kinase 1)
- AKT2 (AKT serine/threonine kinase 2)
- AKT3 (AKT serine/threonine kinase 3)
- DDRGK1 (DDRGK domain containing 1)
- HSPA5 (heat shock protein family A (Hsp70) member 5)
